microRNA set: cerebral cortex GABAergic interneuron migration (GO:0021853)
Species: Mus musculus
Database: miEAA, GO Annotations indirect mature

microRNAs (39):
- mmu-let-7b-5p
- mmu-miR-105
- mmu-miR-124-3p
- mmu-miR-129-1-3p
- mmu-miR-129-2-3p
- mmu-miR-136-5p
- mmu-miR-150-5p
- mmu-miR-1896
- mmu-miR-19b-3p
- mmu-miR-24-3p
- mmu-miR-291a-3p
- mmu-miR-294-3p
- mmu-miR-295-3p
- mmu-miR-301b-3p
- mmu-miR-302a-3p
- mmu-miR-302b-3p
- mmu-miR-302d-3p
- mmu-miR-3064-5p
- mmu-miR-3085-3p
- mmu-miR-324-3p
- mmu-miR-3472
- mmu-miR-34b-5p
- mmu-miR-377-3p
- mmu-miR-466d-5p
- mmu-miR-466f
- mmu-miR-466f-3p
- mmu-miR-466i-5p
- mmu-miR-466k
- mmu-miR-466l-3p
- mmu-miR-466l-5p
- mmu-miR-466q
- mmu-miR-467f
- mmu-miR-5127
- mmu-miR-532-3p
- mmu-miR-669c-3p
- mmu-miR-672-3p
- mmu-miR-681
- mmu-miR-743a-3p
- mmu-miR-743b-3p
